Thyroiditis, Autoimmune
Homo sapiens, Harmonizome dataset CTD Gene-Disease Associations

Link: http://ctdbase.org/detail.go?type=disease&acc=MESH:D013967
Set type: disease
Association: gene-disease associations by manual literature curation
Measurement: association by literature curation

Genes (7):
- FCRL3 (Fc receptor like 3)
- TG (thyroglobulin)
- TSHR (thyroid stimulating hormone receptor)
- ZFAT (zinc finger and AT-hook domain containing)
- AITD2 (Autoimmune thyroid disease, susceptibility to, 2)
- AITD1 (Autoimmune thyroid disease, susceptibility to, 1)
- AITD4 (Autoimmune thyroid disease, susceptibility to, 4)
